# erythrocyte homeostasis

Organism: Homo sapiens
Source: miEAA, miRPathDB GO Biological process mature

microRNAs (29):
- hsa-miR-548n
- hsa-miR-34b-5p
- hsa-miR-222-3p
- hsa-miR-135b-5p
- hsa-miR-145-5p
- hsa-miR-126-5p
- hsa-miR-181a-5p
- hsa-miR-3160-3p
- hsa-miR-221-3p
- hsa-miR-125b-5p
- hsa-miR-484
- hsa-miR-125a-5p
- hsa-miR-200a-3p
- hsa-miR-27b-3p
- hsa-miR-199a-5p
- hsa-miR-21-5p
- hsa-miR-17-5p
- hsa-miR-218-5p
- hsa-miR-9-5p
- hsa-miR-1179
- hsa-miR-223-3p
- hsa-miR-128-3p
- hsa-miR-582-5p
- hsa-miR-324-3p
- hsa-miR-34c-5p
- hsa-miR-155-5p
- hsa-miR-27a-3p
- hsa-miR-494-3p
- hsa-miR-205-5p
